Compound: PD232454
Species: Homo sapiens
Database: Probes & Drugs

Targets (10):
- RORC (RAR related orphan receptor C): biochemical pActivity 4.6
- LMNA (lamin A/C): biochemical pActivity 7.45
- KMT2A (lysine methyltransferase 2A): biochemical pActivity 4.55
- ALDH1A1 (aldehyde dehydrogenase 1 family member A1): biochemical pActivity 4.55
- FTL (ferritin light chain): biochemical pActivity 4.5
- MAPT (microtubule associated protein tau): biochemical pActivity 4.75
- HTT (huntingtin): biochemical pActivity 4.65
- TGR: biochemical pActivity 6.15
- GAA (alpha glucosidase): biochemical pActivity 6.05
- MEN1 (menin 1): biochemical pActivity 4.55
